Organism: Homo sapiens
Source: Enrichr library DisGeNET
Set type: genes associated with a disease
Resource: https://www.disgenet.org

Genes (12):
- SMARCA1 (SNF2 related chromatin remodeling ATPase 1)
- SMARCA2 (SWI/SNF related BAF chromatin remodeling complex subunit ATPase 2)
- RAD50 (RAD50 double strand break repair protein)
- ARID1B (AT-rich interaction domain 1B)
- TERF1 (telomeric repeat binding factor 1)
- TERT (telomerase reverse transcriptase)
- IL5 (interleukin 5)
- MRE11 (MRE11 double strand break repair nuclease)
- TBC1D24 (TBC1 domain family member 24)
- TRH (thyrotropin releasing hormone)
- BANF1 (barrier to autointegration nuclear assembly factor 1)
- NBN (nibrin)

Gene list: Nicolaides Baraitser syndrome
